# Action tremor

Organism: Homo sapiens
Source: Human Phenotype Ontology gene annotations

A tremor present when the limbs are active, either when outstretched in a certain position or throughout a voluntary movement.

Genes with this phenotype in their diseases (43):
- POLR3A (RNA polymerase III subunit A): Wiedemann-Rautenstrauch syndrome (ORPHA:3455, occasional)
- WARS2 (tryptophanyl tRNA synthetase 2, mitochondrial): parkinsonism-dystonia 3, childhood-onset (OMIM:619738, 6/6)
- PMP22 (peripheral myelin protein 22): Charcot-Marie-Tooth disease (OMIM:180800)
- ATP6AP2 (ATPase H+ transporting accessory protein 2): X-linked intellectual disability, Hedera type (ORPHA:93952, occasional); intellectual developmental disorder, X-linked, syndromic, Hedera type (OMIM:300423, 1/2)
- ATN1 (atrophin 1): Dentatorubral pallidoluysian atrophy (ORPHA:101, frequent)
- SCN2A (sodium voltage-gated channel alpha subunit 2): Dravet syndrome (ORPHA:33069, occasional)
- GABRG2 (gamma-aminobutyric acid type A receptor subunit gamma2): Dravet syndrome (ORPHA:33069, occasional)
- NPTX1 (neuronal pentraxin 1): spinocerebellar ataxia 50 (OMIM:620158, 1/17)
- SLC30A10 (solute carrier family 30 member 10): Cirrhosis-dystonia-polycythemia-hypermanganesemia syndrome (ORPHA:309854, frequent)
- GGT1 (gamma-glutamyltransferase 1): gamma-glutamyl transpeptidase deficiency (OMIM:231950, 1/2)
- RRM1 (ribonucleotide reductase catalytic subunit M1): Autosomal recessive progressive external ophthalmoplegia (ORPHA:254886, occasional)
- SLC19A3 (solute carrier family 19 member 3): biotin-responsive basal ganglia disease (OMIM:607483, 3/10)
- CLCN2 (chloride voltage-gated channel 2): leukoencephalopathy with mild cerebellar ataxia and white matter edema (OMIM:615651, 2/6)
- TOP3A (DNA topoisomerase III alpha): Autosomal recessive progressive external ophthalmoplegia (ORPHA:254886, occasional)
- MPZ (myelin protein zero): Charcot-Marie-Tooth disease (OMIM:180800)
- UROC1 (urocanate hydratase 1): urocanic aciduria (OMIM:276880, 1/1); Urocanic aciduria (ORPHA:210128, very frequent)
- YWHAG (tyrosine 3-monooxygenase/tryptophan 5-monooxygenase activation protein gamma): developmental and epileptic encephalopathy, 56 (OMIM:617665, 1/4)
- SCARB2 (scavenger receptor class B member 2): action myoclonus-renal failure syndrome (OMIM:254900)
- JPH3 (junctophilin 3): Huntington disease-like 2 (OMIM:606438)
- FUS (FUS DNA/RNA binding protein): tremor, hereditary essential, 4 (OMIM:614782)
- NOL3 (nucleolar protein 3): myoclonus, familial, 1 (OMIM:614937, 1/11)
- TK2 (thymidine kinase 2): Autosomal recessive progressive external ophthalmoplegia (ORPHA:254886, occasional)
- FMR1 (fragile X messenger ribonucleoprotein 1): fragile X-associated tremor/ataxia syndrome (OMIM:300623)
- SCN1A (sodium voltage-gated channel alpha subunit 1): Dravet syndrome (ORPHA:33069, occasional)
- ITPR1 (inositol 1,4,5-trisphosphate receptor type 1): Spinocerebellar ataxia type 15/16 (ORPHA:98769, frequent); spinocerebellar ataxia type 29 (OMIM:117360, 1/1); spinocerebellar ataxia type 15/16 (OMIM:606658)
- DNAJC19 (DnaJ heat shock protein family (Hsp40) member C19): Dilated cardiomyopathy with ataxia (ORPHA:66634, very rare)
- ATP2B3 (ATPase plasma membrane Ca2+ transporting 3): X-linked progressive cerebellar ataxia (OMIM:302500, 2/2); X-linked non progressive cerebellar ataxia (ORPHA:314978, frequent)
- SCN9A (sodium voltage-gated channel alpha subunit 9): Dravet syndrome (ORPHA:33069, occasional)
- ATXN2 (ataxin 2): spinocerebellar ataxia type 2 (OMIM:183090)
- KCNJ10 (potassium inwardly rectifying channel subfamily J member 10): EAST syndrome (ORPHA:199343, frequent)
- SLC9A1 (solute carrier family 9 member A1): Lichtenstein-Knorr syndrome (OMIM:616291)
- POLG (DNA polymerase gamma, catalytic subunit): Autosomal recessive progressive external ophthalmoplegia (ORPHA:254886, occasional)
- DRD3 (dopamine receptor D3): tremor, hereditary essential, 1 (OMIM:190300)
- LMNB1 (lamin B1): Adult-onset autosomal dominant leukodystrophy (ORPHA:99027, occasional)
- GABRA1 (gamma-aminobutyric acid type A receptor subunit alpha1): Dravet syndrome (ORPHA:33069, occasional)
- PPP2R2B (protein phosphatase 2 regulatory subunit Bbeta): spinocerebellar ataxia type 12 (OMIM:604326); Spinocerebellar ataxia type 12 (ORPHA:98762, frequent)
- COL6A3 (collagen type VI alpha 3 chain): dystonia 27 (OMIM:616411, 1/5); Primary dystonia, DYT27 type (ORPHA:464440, frequent)
- RTN2 (reticulon 2): neuronopathy, distal hereditary motor, autosomal recessive 11, with spasticity (OMIM:620854, 4/13)
- UNC13A (unc-13 homolog A): neurodevelopmental disorder with speech delay, movement abnormalities, and seizures (OMIM:621456, 1/1)
- PCDH19 (protocadherin 19): Dravet syndrome (ORPHA:33069, occasional)
- NGLY1 (N-glycanase 1): congenital disorder of deglycosylation 1 (OMIM:615273); Alacrimia-choreoathetosis-liver dysfunction syndrome (ORPHA:404454, occasional)
- GALT (galactose-1-phosphate uridylyltransferase): Classic galactosemia (ORPHA:79239, frequent)
- SCN1B (sodium voltage-gated channel beta subunit 1): Dravet syndrome (ORPHA:33069, occasional)

Further genes annotated to more specific terms (193):
AARS1, ABCB7, ABHD12, ACBD5, ADPRS, AFG3L2, ALDH18A1, ALS2, AMACR, ANO10, ANO3, ARSA, ATCAY, ATM, ATP13A2, ATXN1, ATXN10, BRAT1, BSCL2, CACNA1A, CACNA1C, CACNA1G, CAMTA1, CARS1, CARS2,
CCDC88C, COQ2, COQ4, COX18, CSTB, CTDP1, CWF19L1, CYP7B1, DBR1, DNAJC30, EEFSEC, EIF2AK2, ELOVL4, EPRS1, ERCC2, ERCC3, ERCC6, ERCC8, ERLIN1, FARS2, FBXO7, FGF14, FLVCR1, FXN, GCH1,
GJB1, GJC2, GNE, GRIK2, GSS, GTF2E2, GTF2H5, GTPBP2, HIBCH, HMBS, HSD17B4, HSPD1, HYCC1, IFRD1, IMPDH2, INPP4A, ITM2B, KARS1, KCNC3, KCND3, KCNK4, KCNN2, KDM6B, KIF1C, KNSTRN,
LAMA1, LAMB1, LEMD2, LMAN2L, MAG, MAL, MAOA, MFN2, MPLKIP, MRE11, MT-ATP6, MT-CO1, MT-CO3, MT-CYB, MT-ND1, MT-ND2, MT-ND4, MT-ND4L, MT-ND5, MT-ND6, MYBPC1, NDRG1, NDUFS2, NFASC, NIPA1,
NKX2-1, NKX6-2, NONO, NOP56, NOTCH2NLC, NR4A2, OPA3, OPHN1, PARK7, PDGFB, PEX10, PI4KA, PIGA, PIK3CA, PIK3CD, PIK3R5, PITRM1, PLA2G6, PLP1, PMM2, PNPLA6, POLR1A, POLR3B, POU4F1, PPP1R15B,
PPP2R5C, PRDX3, PRICKLE1, PRKN, PRKRA, PSAP, PTEN, PTRHD1, QRICH1, RAB3A, RARS1, RBSN, REEP2, RFC1, RFC4, RILPL1, RNF113A, RNU12, RNU2-2, SACS, SCP2, SCYL1, SEMA6B, SETX, SIGMAR1,
SKOR2, SLC25A46, SLC9A6, SMG9, SNCA, SORD, SPG11, SPTBN1, SPTBN2, SPTLC1, SPTLC2, STUB1, SYNE1, TARDBP, TARS1, TBP, TECR, TENM4, TGM6, TH, THG1L, TMCO1, TMEM106B, TMEM240, TMEM63A,
TMEM70, TPK1, TPP1, TPR, TRMT2B, TSPOAP1, TTPA, TTR, TUBB4A, UBQLN2, UCHL1, UFC1, VAPB, VLDLR, VPS13A, VWA3B, WDR81, XPNPEP3

Identifier: HP:0002345
Parent terms: is a Tremor
Child terms with annotated genes: Postural tremor (74); Vocal tremor (2); Isometric tremor (2); Kinetic tremor (122); Titubation (49)
